ship
Homo sapiens, Harmonizome dataset GeneRIF Biological Term Annotations

Set type: biological term
Association: gene-biological term associations from literature-supported statements describing functions of genes
Measurement: association by literature curation

Genes (8):
- AKT1 (AKT serine/threonine kinase 1)
- ARHGDIB (Rho GDP dissociation inhibitor beta)
- CD300A (CD300a molecule)
- INPP5D (inositol polyphosphate-5-phosphatase D)
- INPPL1 (inositol polyphosphate phosphatase like 1)
- MIR155 (microRNA 155)
- PIK3CA (phosphatidylinositol-4,5-bisphosphate 3-kinase catalytic subunit alpha)
- PTEN (phosphatase and tensin homolog)
